Organism: Homo sapiens
Source: miEAA, miRPathDB GO Cellular component mature

microRNAs (8):
- hsa-miR-6810-5p
- hsa-miR-139-3p
- hsa-miR-6822-5p
- hsa-miR-148a-3p
- hsa-miR-6750-5p
- hsa-miR-4660
- hsa-miR-152-3p
- hsa-miR-148b-3p

microRNA set: MHC class I protein complex
